acetyltransferase activity (GO:0016407)
Saccharomyces cerevisiae, YeastEnrichr library GO Molecular Function 2018

Set type: genes annotated to a Gene Ontology molecular function

Genes (12):
ATF2, HPA3, SLI1, YJL218W, ATF1, ECO1, HPA2, GNA1, SAS4, PBI1, SAS2, SAS5
